Relations of Homo sapiens A1CF in curated interaction databases, through Pathway Commons

A1CF interacts with ABCA9 (HPRD) [PMID 10781591]; ACTMAP (IntAct/BioGRID) [PMID 32296183]; APOBEC1 (BioGRID/HPRD) [PMID 10669759, 11134005]; CAVIN2 (IntAct/BioGRID) [PMID 25416956]; CELF2 (BioGRID/HPRD) [PMID 11577082]; CYSRT1 (IntAct/BioGRID) [PMID 32296183]; DOK3 (IntAct/BioGRID) [PMID 32296183]; ECM1 (IntAct/BioGRID) [PMID 32296183]; EIF4G1 (IntAct/BioGRID) [PMID 32296183]; FHL2 (IntAct/BioGRID) [PMID 32296183]; FHL3 (IntAct/BioGRID) [PMID 25416956]; HNF1A (BIND) [PMID 14988562]; HNF4A (BIND) [PMID 14988562]; HSPB2 (IntAct/BioGRID) [PMID 32296183]; HSPB2-C11orf52 (BioGRID) [PMID 32296183]; INS (BioGRID) [PMID 32457219]; KHSRP (BioGRID) [PMID 10781591]; KLHDC7B (IntAct/BioGRID) [PMID 32296183]; KRT31 (IntAct/BioGRID) [PMID 32296183]; KRT34 (IntAct/BioGRID) [PMID 32296183]; METTL27 (IntAct/BioGRID) [PMID 32296183]; OIP5 (IntAct/BioGRID) [PMID 32296183]; PLEKHG4 (IntAct/BioGRID) [PMID 32296183]; POGZ (IntAct/BioGRID) [PMID 32296183]; PSMG2 (IntAct/BioGRID) [PMID 28514442, 33961781].
A1CF interacts with PSMG3 (IntAct/BioGRID) [PMID 28514442]; RAF1 (BioGRID) [PMID 36244648]; RBM47 (BioGRID) [PMID 29395067]; REL (IntAct/BioGRID) [PMID 25416956]; RIMBP3 (IntAct) [PMID 32296183]; RIMBP3C (BioGRID) [PMID 32296183]; SPMIP6 (IntAct/BioGRID) [PMID 32296183]; SYNCRIP (BioGRID/HPRD) [PMID 11134005, 11352648]; TNPO2 (BioGRID/HPRD) [PMID 12896982]; TRAF1 (IntAct/BioGRID) [PMID 25416956, 32296183]; ZRANB1 (BioGRID) [PMID 35944360].
A1CF is affected by zinc(2+) (IntAct) [PMID 8999813, 11134005, 11352648, 11727199, 12881431, 14681455 and 1 more].
A1CF is in a complex with APOBEC1 (IntAct) [PMID 8999813, 11134005, 11352648, 11727199, 12881431, 14681455 and 1 more]; HNRNPAB (IntAct) [PMID 8999813, 11134005, 11352648, 11727199, 12881431, 14681455 and 1 more]; SYNCRIP (IntAct) [PMID 8999813, 11134005, 11352648, 11727199, 12881431, 14681455 and 1 more].